Organism: Mus musculus
Source: MSigDB 2026.2.Mm, Mammalian Phenotype Ontology

Members (12):
- Fas (Fas cell surface death receptor)
- Ddit3 (DNA-damage inducible transcript 3)
- Mefv (Mediterranean fever)
- Pi4ka (phosphatidylinositol 4-kinase alpha)
- Camk2g (calcium/calmodulin-dependent protein kinase II gamma)
- Tlr4 (toll-like receptor 4)
- Ero1a (endoplasmic reticulum oxidoreductase 1 alpha)
- Ticam1 (TIR domain containing adaptor molecule 1)
- Casp4 (caspase 4, apoptosis-related cysteine peptidase)
- Aim2 (absent in melanoma 2)
- Prkce (protein kinase C, epsilon)
- Ly96 (lymphocyte antigen 96)

Gene set: MP_DECREASED_MACROPHAGE_APOPTOSIS
reduced incidence of cell death in macrophages
Exact source: MP:0011081
